Organism: Gallus gallus
Source: Gene Ontology annotations
Aspect: biological process
Evidence codes: IEA electronic annotation

Genes annotated directly (1):
- EP300 (E1A binding protein p300): involved in, IEA

GO term: swimming
Self-propelled movement of an organism from one location to another through water, often by means of active fin movement.
Identifier: GO:0036268
Parent terms: is a locomotion
